Organism: Bos taurus
Source: Gene Ontology annotations
Aspect: molecular function
Evidence codes: IBA biological aspect of ancestor; IEA electronic annotation; ISS sequence or structural similarity

Genes annotated directly (5):
- TMEM35A (transmembrane protein 35A): enables, IBA; IEA
- LYPD6 (LY6/PLAUR domain containing 6): enables, IEA
- LYPD6B (LY6/PLAUR domain containing 6B): enables, IEA
- LYNX1 (Ly6/neurotoxin 1): enables, ISS; IEA
- G3MZX4: enables, IBA

Further genes annotated to more specific terms (2):
- CDK5 (cyclin dependent kinase 5)
- LY6H (lymphocyte antigen 6 family member H)

GO term: acetylcholine receptor regulator activity
Interacting (directly or indirectly) with acetylcholine receptors such that the proportion of receptors in the active form is changed.
Identifier: GO:0030548
Parent terms: is a neurotransmitter receptor regulator activity
Child terms with annotated genes: acetylcholine receptor activator activity (1); acetylcholine receptor inhibitor activity (3)
